GO0090200 positive regulation of release of cytochrome c from mitochondria
Mus musculus, miEAA, miRWalk GO mature

microRNAs (17):
- mmu-miR-106b-5p
- mmu-miR-10a-5p
- mmu-miR-125b-5p
- mmu-miR-146a-5p
- mmu-miR-155-5p
- mmu-miR-15a-5p
- mmu-miR-17-5p
- mmu-miR-21a-5p
- mmu-miR-221-3p
- mmu-miR-24-3p
- mmu-miR-26a-5p
- mmu-miR-29b-3p
- mmu-miR-30e-5p
- mmu-miR-340-5p
- mmu-miR-362-5p
- mmu-miR-425-5p
- mmu-miR-541-5p
